OSGIN2 (Homo sapiens): relations recorded in curated interaction databases

OSGIN2 interacts with CIT (BioGRID) [PMID 31586073]; ELAVL1 (BioGRID) [PMID 19322201]; H1-1 (IntAct/BioGRID) [PMID 30021884].